microRNA set: positive regulation of calcium ion transport (GO:0051928)
Species: Mus musculus
Database: miEAA, GO Annotations indirect mature

microRNAs (101):
- mmu-let-7a-5p
- mmu-let-7b-5p
- mmu-let-7c-5p
- mmu-let-7d-5p
- mmu-let-7e-5p
- mmu-let-7f-5p
- mmu-let-7g-5p
- mmu-let-7i-5p
- mmu-miR-1264-3p
- mmu-miR-128-3p
- mmu-miR-129-5p
- mmu-miR-136-5p
- mmu-miR-146a-5p
- mmu-miR-146b-5p
- mmu-miR-148a-3p
- mmu-miR-148b-3p
- mmu-miR-149-5p
- mmu-miR-150-5p
- mmu-miR-152-3p
- mmu-miR-15a-5p
- mmu-miR-17-5p
- mmu-miR-181a-5p
- mmu-miR-185-5p
- mmu-miR-1897-5p
- mmu-miR-190a-5p
- mmu-miR-1933-3p
- mmu-miR-1960
- mmu-miR-1961
- mmu-miR-1971
- mmu-miR-1981-5p
- mmu-miR-199a-3p
- mmu-miR-19b-3p
- mmu-miR-223-3p
- mmu-miR-26a-5p
- mmu-miR-298-5p
- mmu-miR-301b-3p
- mmu-miR-3057-5p
- mmu-miR-3065-5p
- mmu-miR-3074-2-3p
- mmu-miR-3074-5p
- mmu-miR-3078-5p
- mmu-miR-30a-5p
- mmu-miR-30b-5p
- mmu-miR-30c-5p
- mmu-miR-30d-5p
- mmu-miR-30e-5p
- mmu-miR-3110-5p
- mmu-miR-324-3p
- mmu-miR-329-3p
- mmu-miR-340-5p
- mmu-miR-344d-3p
- mmu-miR-344e-3p
- mmu-miR-3473a
- mmu-miR-3473c
- mmu-miR-34b-5p
- mmu-miR-362-3p
- mmu-miR-362-5p
- mmu-miR-369-3p
- mmu-miR-374b-5p
- mmu-miR-384-3p
- mmu-miR-384-5p
- mmu-miR-3967
- mmu-miR-410-3p
- mmu-miR-425-5p
- mmu-miR-431-5p
- mmu-miR-466b-3p
- mmu-miR-466c-3p
- mmu-miR-466d-5p
- mmu-miR-466f-3p
- mmu-miR-466i-3p
- mmu-miR-466i-5p
- mmu-miR-466k
- mmu-miR-466l-5p
- mmu-miR-466m-3p
- mmu-miR-466o-3p
- mmu-miR-466p-3p
- mmu-miR-466q
- mmu-miR-467f
- mmu-miR-5113
- mmu-miR-5121
- mmu-miR-5125
- mmu-miR-5127
- mmu-miR-541-5p
- mmu-miR-669b-5p
- mmu-miR-669c-3p
- mmu-miR-669e-5p
- mmu-miR-669f-3p
- mmu-miR-677-5p
- mmu-miR-686
- mmu-miR-687
- mmu-miR-691
- mmu-miR-694
- mmu-miR-706
- mmu-miR-742-3p
- mmu-miR-758-3p
- mmu-miR-7b-5p
- mmu-miR-875-3p
- mmu-miR-876-5p
- mmu-miR-882
- mmu-miR-9-5p
- mmu-miR-98-5p
